Epithelial Cell Development (GO:0002064)
Homo sapiens, Enrichr library GO Biological Process 2026

Set type: genes annotated to a Gene Ontology biological process
Resource: http://www.geneontology.org/

Genes (28):
ADAM7 SIX3 CDK6 EXPH5 ROS1 CLDN3 RILPL2 WNT5B ACTA2 RAB25 WNT7B TMEM79 GRHL2 BMP5 DLL1 WNT7A POF1B SPINT2 SIPA1L3 BMP4 CDH2 PAX6 BMP6 PKHD1 BFSP1
STX2 DACT2 RILPL1
